regulation of release of cytochrome c from mitochondria (GO:0090199)
Homo sapiens, miEAA, GO Annotations indirect mature

microRNAs (2):
hsa-miR-124-3p, hsa-miR-149-5p
